Organism: Homo sapiens
Source: Enrichr library DepMap WG CRISPR Screens Broad CellLines 2019
Set type: genes whose CRISPR knockout reduces the fitness of a cancer cell line
Resource: https://depmap.org/

Genes (337):
ACOT8, ACTR5, ADAM11, ADAMTSL2, ADAR, AGO1, AHCYL1, AJM1, AK1, AKR7A3, ALG8, ALX3, ANG, ANKRD11, ANKRD31, ANKS6, ANXA9, APBB3, APC, ARF1, ARHGAP11A, ARHGEF7, ARID4B, ARMC6, ASB16,
ASB6, ASF1A, ASF1B, ASS1, ATP5F1A, ATP5MG, ATP5PB, ATP6V0D1, B3GNT4, BAZ1B, BBLN, BOLA1, BPTF, BRD8, BRIP1, C19orf67, C8orf33, CAND1, CCDC124, CCDC144A, CCDC144NL, CCDC43, CCDC88B, CCL26, CD2BP2,
CDC20B, CDKL2, CELSR3, CEP55, CEP68, CERCAM, CHURC1, CIMAP1A, CIMIP2A, CIROZ, CKS1B, CLEC18A, CLK2, CLTB, COA5, COA6, COL17A1, COQ5, CRAMP1, CS, CTC1, CYB5R4, CYFIP1, DCAF6, DDA1,
DDRGK1, DMRTA2, DNAJA1, DNAJC2, DNAJC30, DNM1, DNMT1, DOLPP1, DPH1, DPH7, DPPA2, DPPA5, DYNC2I2, EAPP, EHD1, ELF2, ELMO2, ELP4, EMC2, ENPP7, ENTPD8, EP300, EPC2, EPCAM, FAHD2A,
FAM185A, FAM219A, FASN, FBXO28, FBXW12, FBXW4, FRG1, GABPB2, GAD1, GANAB, GARIN1A, GDF1, GFUS, GK5, GLRX3, GLT8D1, GOLGA2, GOLGA6L6, GOLGA8R, GP1BB, GPATCH1, GPATCH8, GPC1, GPR179, GPR45,
GPR62, GRB14, GRK6, GSC2, H2AC12, H2BC26, H3-5, HES7, HNRNPCL1, HNRNPD, HS6ST1, HSD11B1L, ICMT, IDH3A, ILK, INO80B, INTS12, IPPK, IQCF3, IQCN, ITGAV, JPH4, KCNK4, KCTD10, KDSR,
KIAA1143, KIF22, KLHDC8A, LAIR1, LARP1, LCN10, LCN15, LEMD2, LIN52, LINC02875, LMNB1, LRP1B, LRRC32, LSM10, LTB4R2, MACROH2A2, MAPKAP1, MAPRE1, MATN1, MATR3, MBD4, MCRS1, MED31, MLX, MMAB,
MPND, MRPL22, MRPL23, MRPL44, MRPL46, MRPL48, MRPS2, MRPS28, MRPS30, MSRB1, MT1X, MTERF4, NAA40, NACA2, NAGPA, NAPRT, NEMF, NF2, NFATC2IP, NGDN, NSRP1, OGFR, OR1E2, OR4M2, OR4N2,
OR4N4, OR7G2, OST4, OVGP1, PA2G4, PAOX, PCDHA4, PCDHB15, PCMTD1, PCNT, PDCL, PDCL3, PDZD7, PFDN4, PIGH, PITPNM1, PLEKHN1, POLG, POLR1G, POTEI, PPIAL4D, PPME1, PPP1R14B, PPP1R15A, PPP1R3E,
PRDX6, PRODH, PRR22, PSAT1, PSMD9, PSPC1, PTCD1, PTP4A2, RAB15, RAD1, RAD54L, RAPGEF1, RBFA, RBM4, RCOR2, RELA, RHPN1, RNASE10, RNASEH2A, RNF135, RNF181, SAMD14, SAP130, SDF2L1, SEBOX,
SEC24A, SERF2, SET, SETX, SFTPC, SH3GLB2, SKA2, SKAP1, SLBP, SLC25A1, SLC25A19, SLC25A28, SLC25A34, SLC26A10P, SLC2A8, SLC35E2A, SLC52A2, SLC68A1, SMG8, SMUG1, SNRPB2, SPAG5, SPECC1L, SRRD, SRSF4,
ST6GALNAC4, STRA13, STT3A, SUDS3, SYVN1, TADA1, TAF12, TAF4, TBL1XR1, TBP, TDRD5, TFAP2E, TIPRL, TJP3, TLE5, TMCO6, TMED9, TMEM127, TMEM151A, TMEM190, TMEM235, TMEM240, TMT1A, TNFRSF8, TNPO1,
TOMM70, TPM4, TRAF2, TRAK1, TRIM71, TRIP13, TRMT10C, TRNP1, TRPC3, TUBA4A, TUSC2, TXK, TXN2, TYW1B, UBALD1, UBXN6, UGP2, UTP6, VPS45, VPS52, VWA1, WBP1L, WDR38, WNT7A, YAP1,
YWHAZ, ZBTB7A, ZFTRAF1, ZGRF1, ZNF133, ZNF205, ZNF22, ZNF283, ZNF335, ZNF511, ZNF79, ZZZ3

Set: 127399
